SASH1 (Homo sapiens): relations recorded in curated interaction databases

SASH1 interacts with AFF1 (BioGRID) [PMID 30480076]; AKAP10 (BioGRID) [PMID 30480076]; ARRB1 (BioGRID) [PMID 30480076]; ASCC2 (BioGRID) [PMID 30480076]; C1D (BioGRID) [PMID 30480076]; CCNDBP1 (BioGRID) [PMID 30480076]; CHUK (BioGRID) [PMID 23776175]; CNKSR1 (BioGRID) [PMID 30480076]; CRK (BioGRID) [PMID 30480076]; CRKL (BioGRID) [PMID 30480076]; CTNNA1 (BioGRID) [PMID 30480076]; EPS8L2 (BioGRID) [PMID 30480076]; ESR1 (BioGRID) [PMID 26389696]; EXOC8 (BioGRID) [PMID 30480076]; FOXP1 (BioGRID) [PMID 35831314]; HTT (IntAct) [PMID 17500595]; IKBKB (BioGRID) [PMID 23776175, 30480076]; IKBKG (BioGRID) [PMID 23776175]; IRAK1 (BioGRID) [PMID 23776175]; IRAK4 (BioGRID) [PMID 23776175]; JADE2 (BioGRID) [PMID 30480076]; JADE3 (BioGRID) [PMID 30480076]; KHDRBS1 (BioGRID) [PMID 22745667]; KIF3B (BioGRID) [PMID 30480076]; MAP3K7 (BioGRID) [PMID 23776175].
SASH1 interacts with MCRS1 (BioGRID) [PMID 30480076]; MED28 (IntAct) [PMID 16964398]; MYD88 (BioGRID) [PMID 23776175]; NCK1 (IntAct) [PMID 17474147]; OAS2 (BioGRID) [PMID 30480076]; PAX5 (BioGRID) [PMID 35831314]; PPP4R1 (BioGRID) [PMID 30480076]; PTPN14 (IntAct) [PMID 22898364]; RBM12B (BioGRID) [PMID 30480076]; SECISBP2L (BioGRID) [PMID 30480076]; SFN (IntAct/BioGRID) [PMID 15778465, 36931259]; SKIL (BIND/IntAct/BioGRID) [PMID 15231748]; SNX1 (BioGRID) [PMID 30480076]; SPG7 (BioGRID) [PMID 30480076]; SPTBN1 (BioGRID) [PMID 30480076]; SUV39H2 (BioGRID) [PMID 20084102]; SYNE1 (BioGRID) [PMID 30480076]; SYNE2 (BioGRID) [PMID 30480076]; TNKS2 (BioGRID) [PMID 30480076]; UTRN (BioGRID) [PMID 30480076]; VIRMA (BioGRID) [PMID 29507755]; YWHAB (IntAct/BioGRID) [PMID 28514442, 33961781, 36931259]; YWHAE (IntAct/BioGRID) [PMID 36931259]; YWHAG (IntAct/BioGRID) [PMID 28514442, 33961781, 36931259]; YWHAH (IntAct/BioGRID) [PMID 28514442, 33961781, 36931259].
SASH1 interacts with YWHAQ (IntAct/BioGRID) [PMID 28514442, 33961781, 36931259]; YWHAZ (IntAct/BioGRID) [PMID 35271311, 36931259].